# Highly expressed in B cell pre germinal center

Organism: Mus musculus
Source: miEAA, Cellular miRNAome Highly expressed mature

microRNAs (6):
mmu-let-7c-5p, mmu-let-7f-5p, mmu-let-7g-5p, mmu-miR-103-3p, mmu-miR-140-3p, mmu-miR-423-5p
